Gene list: GOBP_MEIOTIC_RECOMBINATION_CHECKPOINT_SIGNALING
Species: Mus musculus
Database: MSigDB 2026.2.Mm, GO biological process
Description: meiotic recombination checkpoint signaling
Exact source: GO:0051598

Members (5):
Hormad1 Hormad2 Rad1 Trip13 Zfy2
